PITX3 (paired like homeodomain 3)
Homo sapiens, ChEA3 tissue library, fibroblast

Content: genes co-expressed with the factor in samples of this tissue

Co-expressed genes (300):
RP1-302G2.5, DUSP13B, KLHL41, MYMK, MYBPH, FNDC5, CDH15, CELA3A, CHRNA1, TNNI1, PRKAG3, HJV, CACNG1, CHRND, CHRNG, SMYD1, ACTN2, ARPP21, RP5-831C21.1, IGSF22, MYL4, MYL11, RXRG, UNC45B, STAC3,
ADGRA1, CKM, ASH2LP1, C1orf105, RP11-447H19.2, LDC1P, MRPS10P2, DES, HRC, NEB, DBH, KLHL40, PRR32, TMEM72, PADI2, ABCA4, LRRC30, SOX8, KREMEN2, KLK4, TNNT2, KRTAP16-1, IGLL3P, UTS2R, SHD,
IGKV1D-22, MYH8, CAV3, TAS1R1, TNNT3, RP11-115A15.4, ACTC1, LRRC14B, RP11-799D4.1, OR2T10, IGKV2-23, TNNC1, MYBPC2, TRIM51G, CACNA1S, STYXL2, SYNPO2L, RP11-197O8.1, CDK2AP2P1, VGLL2, F13A1, KRT40, RYR1, CHRM4, RPL7P3,
IGLV1-44, DOK7, RP11-86K22.1, PRRT4, IL21R, ADGRG5, RETNLB, MYH3, KCNQ4, TNNT1, RP11-364M6.1, RASSF4, SMPX, RNF126P1, TNNC2, IGKV2D-24, NPNT, ASB2, IGHV1OR15-1, RP11-294C11.4, RBFOX1, IL6RP1, IGKV2D-23, RP11-54I5.1, CHRNB1,
ITGA7, ZKSCAN8P1, MYOD1, ABLIM2, KRT8P27, SGCA, HEYL, DOCK9, OTOF, TMEM37, CLLU1-AS1, TSPAN33, OR7E21P, RAPSN, RPL31P52, MYOM3, RP11-488L18.6, COX6CP6, TTN, AMPD1, IGKV1-22, MAPK15, FTH1P22, PRR13P2, TRIM75,
COX6A2, F12, PGBD5, MUSK, ZNF705G, PTPN5, NBPF7P, MSTN, FDPSP3, AC090453.1, APOBEC2, RPL35AP19, RTN2, RPL26P35, RP11-70K10.2, AC007383.6, KCNN3, KCNQ1, KRT17P4, CASQ2, FOXO6, ATP2A1, CHDH, WNT10A, NES,
KLHL31, P2RX6, CA7, SLC12A7, RPL7L1P12, MEF2D, RP11-630D6.1, WNT9A, SCN5A, SLC8A3, ZNF815P, IL34, SEMA3G, HTRA3, ZNF334, PALMD, SRPK3, CORO7-PAM16, ALPK3, TRPC5OS, BIN1, JAG2, RP11-2G17.1, TPPP3, LBX1,
ACTG1P18, CHORDC2P, ARPC3P2, RP11-624D20.1, SLC44A2, TMEM38A, SCT, CBX1P3, COX6CP16, SHROOM2P1, FITM1, FNDC10, RP11-477G18.2, PPARGC1B, USP6NL, PROX1, TOMM40L, CYCSP51, MYOG, AGAP9, RP5-837I24.5, TRMT112P5, GNAT1, GYS1, ASS1P7,
TMEM39A, GPR153, DLL1, CLSTN2, RP11-430C1.2, EXTL2P1, SPRR2G, RP1-168P16.3, TMT1B, SETD7, FBXO10, RHBDD1, PBXIP1, RP11-404O13.4, HNRNPA1P19, SLC6A17, NECAB2, WDR35, RP11-260A9.1, BTNL3, SNTB1, MEGF10, DUSP8P5, KCNJ12, RPL23AP24,
CH507-42P11.8, RAB15, SBK2, DYSF, RPLP1P6, IGLL1, CBFA2T3, RP11-552J9.9, HES6, CCER2, HNRNPCP7, PRUNE2, ADAM11, PSMD4P1, OLFML2B, SCN4A, ST8SIA5, TEF, POU4F3, KRTAP3-2, NCAM1, GFI1, RP11-252A24.8, PROB1, ITGB6,
MDK, CRACR2B, MAP3K7CL, ELOCP19, RPL5P33, ADGRE1, RP11-46I8.4, CH17-248H7.2, SCMH1, ATOH1, CYB5R1, COL5A3, NOTCH3, ZNF627, CLCN5, MYH2, RPL12P27, SLC7A4, CTC-451P13.1, POU6F1, RPS9P1, RP11-446P9.1, INPPL1, OR10AC1, RPS5P7,
PNMA8B, TBKBP1, DMPK, CTB-50L17.2, FAM86JP, KRTAP3-3, CORO6, PNLDC1, SCGB1C1, RP11-213G2.5, TNS1, MYCL, BEST3, RP11-613M10.8, KB-67B5.12, FEV, PPFIA4, PCDH7, GGTLC3, CD79B, SIRT2, VSTM4, IGLV7-43, SEPTIN4, FAM89B
